Organism: Homo sapiens
Source: Enrichr library DSigDB
Set type: genes related to a drug: targets, kinase assay hits, perturbation signatures and literature links
Resource: http://tanlab.ucdenver.edu/DSigDB/DSigDBv1.0/

Genes (21):
- KDM4A (lysine demethylase 4A)
- GNAI1 (G protein subunit alpha i1)
- PLK1 (polo like kinase 1)
- HDAC3 (histone deacetylase 3)
- KDM4E (lysine demethylase 4E)
- ALDH1A1 (aldehyde dehydrogenase 1 family member A1)
- KAT2A (lysine acetyltransferase 2A)
- MRGPRX1 (MAS related GPR family member X1)
- MPHOSPH8 (M-phase phosphoprotein 8)
- VDR (vitamin D receptor)
- BAZ2B (bromodomain adjacent to zinc finger domain 2B)
- G6PD (glucose-6-phosphate dehydrogenase)
- APOBEC3G (apolipoprotein B mRNA editing enzyme catalytic subunit 3G)
- EHMT2 (euchromatic histone lysine methyltransferase 2)
- PHOSPHO1 (phosphoethanolamine/phosphocholine phosphatase 1)
- MAPT (microtubule associated protein tau)
- CTDSP1 (CTD small phosphatase 1)
- RGS12 (regulator of G protein signaling 12)
- KCNH2 (potassium voltage-gated channel subfamily H member 2)
- GMNN (geminin DNA replication inhibitor)
- TDP1 (tyrosyl-DNA phosphodiesterase 1)

Set: SCH-202676 hydrobromide CTD 00003869
